Gene list: vacuolar acidification
Species: Homo sapiens
Database: Harmonizome dataset GO Biological Process Annotations 2023
Description: Any process that reduces the pH of the vacuole, measured by the concentration of the hydrogen ion. (Gene Ontology, GO_0007035)
Link: http://amigo.geneontology.org/amigo/term/GO_0007035
Set type: biological process
Association: gene-biological process associations from curated gene annotations
Measurement: association by literature curation

Genes (30):
ATP6AP1 ATP6AP2 ATP6V0A1 ATP6V0A2 ATP6V0A4 ATP6V0B ATP6V0C ATP6V0D1 ATP6V0D2 ATP6V0E1 ATP6V0E2 ATP6V1A ATP6V1B1 ATP6V1B2 ATP6V1D ATP6V1F ATP6V1H CLN3 CLN5 CLN6 DMXL1 DMXL2 GRN PPT1 RNASEK
SLC11A1 TCIRG1 TMEM9 VMA12 VMA22
